# LPCAT3

Organism: Homo sapiens
Source: miEAA, NPInter mature

microRNAs (15):
- hsa-miR-1229-3p
- hsa-miR-1244
- hsa-miR-1285-3p
- hsa-miR-141-3p
- hsa-miR-185-3p
- hsa-miR-1972
- hsa-miR-2110
- hsa-miR-3119
- hsa-miR-3130-3p
- hsa-miR-3177-3p
- hsa-miR-324-3p
- hsa-miR-326
- hsa-miR-330-3p
- hsa-miR-512-3p
- hsa-miR-544a
